Organism: Homo sapiens
Source: Human Phenotype Ontology gene annotations
Further genes annotated only to more specific terms: 564

Genes with this phenotype in their diseases (7):
- SOST (sclerostin): sclerosteosis 1 (OMIM:269500)
- RAB23 (RAB23, member RAS oncogene family): RAB23-related Carpenter syndrome (OMIM:201000)
- TRIM33 (tripartite motif containing 33): Dislocation of the hip-dysmorphism syndrome (ORPHA:2412, frequent)
- HPGD (15-hydroxyprostaglandin dehydrogenase): Cranio-osteoarthropathy (ORPHA:1525, occasional)
- GDF5 (growth differentiation factor 5): fibular hypoplasia and complex brachydactyly (OMIM:228900, frequent)
- PIEZO2 (piezo type mechanosensitive ion channel component 2): Arthrogryposis-oculomotor limitation-electroretinal anomalies syndrome (ORPHA:1154, frequent)
- OFD1 (OFD1 centriole and centriolar satellite protein): Orofaciodigital syndrome type 1 (ORPHA:2750, frequent)

Phenotype: Deviation of finger
Deviated fingers is a term that should be used if one or more fingers of the hand are deviated from their normal position, either to the radial or ulnar side. A deviation of a finger can be caused by an abnormal form of one or more of the phalanges of the affected finger, or by a deviation or displacement of one or more phalanges.
Identifier: HP:0004097
Synonyms: Atypical position of finger; Deviated fingers; Finger pointing in a different direction than usual
Parent terms: is a Abnormal finger morphology; is a Deviation of the hand or of fingers of the hand
Child terms with annotated genes: Deviation of the 5th finger (447); Deviation of the 4th finger (10); Deviation of the 3rd finger (12); Ulnar deviation of finger (38); Radial deviation of finger (60); Deviation of the 2nd finger (24); Deviation of the thumb (60); Overlapping fingers (40); Finger clinodactyly (480)
